Organism: Drosophila melanogaster
Source: FlyBase phenotype annotations (phenotypic class, or the anatomical structure affected)

Genes whose perturbation gives this phenotype (7):
- Septin5 (Septin 5): Septin5<2> (embryonic stage) PMID:38728140
- RhoGAP15B (Rho GTPase activating protein at 15B): RhoGAP15B<ΔGAP> (oogenesis) PMID:38688282
- ed (echinoid): ed<F72> (dorsal closure stage) PMID:21263031
- baz (bazooka): baz<4> PMID:20392741
- aPKC (atypical protein kinase C): aPKC<k06403> PMID:20392741
- pbl (pebble): pbl<3> (oogenesis) PMID:38688282
- Septin2 (Septin 2): Septin2<2> (embryonic stage) PMID:38728140

Phenotype: actomyosin
